Phenotype: silencing: decreased (part 2 of 2)
Species: Saccharomyces cerevisiae S288C
Database: Saccharomyces Genome Database phenotype annotations
Description: Repression of transcription by altering the structure of chromatin, e.g. by conversion of large regions of DNA into an inaccessible state often called heterochromatin.

Genes whose perturbation gives this phenotype, continued:
- POL3: repressible, classical genetics, loss-of-silencing phenotype at the HML locus upon degradation after the addition of auxin using the  PMID:42581759
- POL30: reduction of function, classical genetics PMID:31451562
- POL32 (DNA polymerase delta subunit POL32): null, classical genetics, 1-fold increase in the loss of sliencing at HML, assayed using a CRASH (Cre-reported altered states  PMID:38713623
- PUS4: null, systematic mutation set, decreased silencing at the silent mating type locus HMR based on expression of integrated URA3; conf PMID:32469861
- RAD27: null, systematic mutation set, decreased silencing at the silent mating type locus HMR based on expression of integrated URA3; conf PMID:32469861
- RAD6: conditional, classical genetics, permissive temperature (30°C), large decrease in silencing at telomeres containing URA3 integrated at the end of chrVII and ADE2 in PMID:10803884; conditional, classical genetics, permissive temperature (30°C), decreased silencing at telomeres containing URA3 integrated at the end of chrVII and ADE2 integrated PMID:10803884; conditional, classical genetics, permissive temperature (30°C), absence of silencing at telomeres containing URA3 integrated at the end of chrVII and a large decrea PMID:10803884; 7 more
- RAI1 (decapping nuclease): null, classical genetics, moderate reduction in sub-telomeric silencing based on increased expression of genes located at nati PMID:36974034
- RAT1: conditional, classical genetics, elevated temperature (39°C), pronounced reduction in sub-telomeric silencing based on increased expression of genes located at na PMID:36974034
- RCO1: null, classical genetics, tRNA-mediated gene silencing PMID:23707796
- REG1 (protein phosphatase regulator REG1): null, classical genetics, tRNA-mediated gene silencing PMID:23707796
- REV1: null, classical genetics, decreased silencing at the silent mating type locus HMR based on expression of integrated URA3 using PMID:32469861; null, systematic mutation set, decreased silencing at the silent mating type locus HMR based on expression of integrated URA3; conf PMID:32469861
- RFM1: null, classical genetics PMID:16077008; null, systematic mutation set, decreased silencing at the silent mating type locus HMR based on expression of integrated URA3; conf PMID:32469861
- RIM11 (serine/threonine protein kinase RIM11): null, systematic mutation set, decreased silencing at the silent mating type locus HMR based on expression of integrated URA3; conf PMID:32469861
- RIM9: null, systematic mutation set, decreased silencing at the silent mating type locus HMR based on expression of integrated URA3; conf PMID:32469861
- RKM4: null, classical genetics, decreased silencing at the silent mating type locus HMR based on expression of integrated URA3 using PMID:32469861; null, systematic mutation set, decreased silencing at the silent mating type locus HMR based on expression of integrated URA3; conf PMID:32469861
- RKR1: null, classical genetics, impaired telomeric silencing PMID:17283062
- RLF2: reduction of function, classical genetics, strong loss of telomeric silencing PMID:11756556; null, systematic mutation set, decreased silencing at the silent mating type locus HMR based on expression of integrated URA3; conf PMID:32469861
- RMD8: null, classical genetics, decreased silencing at the silent mating type locus HMR based on expression of integrated URA3 using PMID:32469861; null, systematic mutation set, decreased silencing at the silent mating type locus HMR based on expression of integrated URA3; conf PMID:32469861
- RPD3: null, classical genetics, tRNA-mediated gene silencing PMID:23707796
- RPL32: overexpression, classical genetics, telomeric silencing decreased with a 20-400-fold increase in growth of URA3 plasmid bearing strains  PMID:9755194; overexpression, large-scale survey, telomeric silencing PMID:9755194
- RPL7B: null, systematic mutation set, decreased silencing at the silent mating type locus HMR based on expression of integrated URA3; conf PMID:32469861
- RPS28A: null, systematic mutation set, decreased silencing at the silent mating type locus HMR based on expression of integrated URA3; conf PMID:32469861
- RRI1: null, systematic mutation set, decreased silencing at the silent mating type locus HMR based on expression of integrated URA3; conf PMID:32469861
- RRS1 (ribosome biogenesis protein RRS1): conditional, classical genetics, telomeric silencing decreased as measured by repression of a telomere proximal reporter gene (URA3) PMID:21822217
- RTC5: null, systematic mutation set, decreased silencing at the silent mating type locus HMR based on expression of integrated URA3; conf PMID:32469861
- RTT101: null, systematic mutation set, decreased silencing at the silent mating type locus HMR based on expression of integrated URA3; conf PMID:32469861
- RTT103: null, classical genetics, reduction in sub-telomeric silencing in a strain with URA3 integrated at the telomeric region of chr PMID:36974034
- RTT106: null, classical genetics, decreased silencing at HMR locus PMID:17410207
- RXT2: null, classical genetics, tRNA-mediated gene silencing PMID:23707796
- SAN1: overexpression, classical genetics PMID:2471670; null, classical genetics PMID:15078868
- SAS10: overexpression, classical genetics, derepression of silent mating loci HML and HMR, telomeres, and rDNA PMID:9611201
- SAS4: null, classical genetics, reduced telomere position effect, assayed with URA3 reporter at TEL(VIIL); silencing at HML is modes PMID:10471697
- SAS5 (Sas5p): null, classical genetics, reduced telomere position effect, assayed with URA3 reporter at TEL(VIIL); silencing at HML is modes PMID:10471697
- SCS2: null, classical genetics, reduced telomeric silencing PMID:11333225; null, systematic mutation set, decreased silencing at the silent mating type locus HMR based on expression of integrated URA3; conf PMID:32469861
- SCW11: null, classical genetics, decreased silencing at the silent mating type locus HMR based on expression of integrated URA3 using PMID:32469861; null, systematic mutation set, decreased silencing at the silent mating type locus HMR based on expression of integrated URA3; conf PMID:32469861
- SDD3: null, systematic mutation set, decreased silencing at the silent mating type locus HMR based on expression of integrated URA3; conf PMID:32469861
- SDP1: null, systematic mutation set, decreased silencing at the silent mating type locus HMR based on expression of integrated URA3; conf PMID:32469861
- SDS3: null, classical genetics, decreased silencing at the silent mating type locus HMR based on expression of integrated URA3 using PMID:32469861; null, systematic mutation set, decreased silencing at the silent mating type locus HMR based on expression of integrated URA3; conf PMID:32469861
- SEC22: null, systematic mutation set, decreased silencing at the silent mating type locus HMR based on expression of integrated URA3; conf PMID:32469861
- SET1: null, classical genetics, HML and telomeric silencing PMID:9398665
- SEY1: null, systematic mutation set, decreased silencing at the silent mating type locus HMR based on expression of integrated URA3; conf PMID:32469861
- SGS1: null, systematic mutation set, decreased silencing at the silent mating type locus HMR based on expression of integrated URA3; conf PMID:32469861
- SIR1: reduction of function, classical genetics, increased derepression of silent mating loci HML and HMR PMID:3297920; null, heterozygous diploid, increased rate of sectoring that also affects larger regions of the mutant colony, due to decreased  PMID:27140647; null, classical genetics, decreased silencing at the silent mating type locus HMR based on expression of integrated URA3 using PMID:32469861; 1 more
- SIR2: reduction of function, classical genetics, increased derepression of silent mating loci HML and HMR PMID:3297920; null, classical genetics, decreased position effect variegation when the RNAIII-transcribed SUP4-o gene is located at telomere PMID:9343433; conditional, classical genetics, elevated temperature (37°C), heat-sensitive silencing at both HM loci and at rDNA PMID:18845844; 2 more
- SIR3: conditional, classical genetics, increased derepression of silent mating loci HML and HMR PMID:3297920; null, classical genetics, decreased position effect variegation when the RNAIII-transcribed SUP4-o gene is located at telomere PMID:9343433; null, heterozygous diploid, increased rate of sectoring that also affects larger regions of the mutant colony, due to decreased  PMID:27140647
- SIR4: conditional, classical genetics, increased derepression of silent mating loci HML and HMR PMID:3297920; overexpression, classical genetics, decreased silencing at telomeres and at the silent mating type cassettes, HMR and HML PMID:9755194; overexpression, large-scale survey, telomeric silencing PMID:9755194; 2 more
- SLG1: null, systematic mutation set, decreased silencing at the silent mating type locus HMR based on expression of integrated URA3; conf PMID:32469861
- SLH1: null, classical genetics, decreased silencing at the silent mating type locus HMR based on expression of integrated URA3 using PMID:32469861; null, systematic mutation set, decreased silencing at the silent mating type locus HMR based on expression of integrated URA3; conf PMID:32469861
- SLP1: null, systematic mutation set, decreased silencing at the silent mating type locus HMR based on expression of integrated URA3; conf PMID:32469861
- SLX4: null, systematic mutation set, decreased silencing at the silent mating type locus HMR based on expression of integrated URA3; conf PMID:32469861
- SLY41: null, systematic mutation set, decreased silencing at the silent mating type locus HMR based on expression of integrated URA3; conf PMID:32469861
- SMC2: conditional, classical genetics, semi-permissive temperature (30°C), tRNA gene-mediated silencing PMID:18708579
- SMC4: conditional, classical genetics, semi-permissive temperature (30°C), tRNA gene-mediated silencing PMID:18708579
- SNQ2 (ATP-binding cassette transporter SNQ2): null, systematic mutation set, decreased silencing at the silent mating type locus HMR based on expression of integrated URA3; conf PMID:32469861
- SPS18: null, systematic mutation set, decreased silencing at the silent mating type locus HMR based on expression of integrated URA3; conf PMID:32469861
- SRM1: overexpression, classical genetics, telomeric silencing decreased PMID:16956377
- SSA2: null, classical genetics, decreased silencing at the silent mating type locus HMR based on expression of integrated URA3 using PMID:32469861; null, systematic mutation set, decreased silencing at the silent mating type locus HMR based on expression of integrated URA3; conf PMID:32469861
- SSK2: null, systematic mutation set, decreased silencing at the silent mating type locus HMR based on expression of integrated URA3; conf PMID:32469861
- STE3: null, systematic mutation set, decreased silencing at the silent mating type locus HMR based on expression of integrated URA3; conf PMID:32469861
- STH1: null, classical genetics, tRNA-mediated gene silencing PMID:23707796
- SUR1: null, systematic mutation set, decreased silencing at the silent mating type locus HMR based on expression of integrated URA3; conf PMID:32469861
- SWC7: null, systematic mutation set, decreased silencing at the silent mating type locus HMR based on expression of integrated URA3; conf PMID:32469861
- SWM2: null, systematic mutation set, decreased silencing at the silent mating type locus HMR based on expression of integrated URA3; conf PMID:32469861
- TDA1: null, systematic mutation set, decreased silencing at the silent mating type locus HMR based on expression of integrated URA3; conf PMID:32469861
- TDA7: null, systematic mutation set, decreased silencing at the silent mating type locus HMR based on expression of integrated URA3; conf PMID:32469861
- TEL2: conditional, classical genetics, permissive temperature (23°C), decreased telomere position effect (TPE); 10 fold PMID:8649421
- TFB6: null, classical genetics, decreased silencing at the silent mating type locus HMR based on expression of integrated URA3 using PMID:32469861; null, systematic mutation set, decreased silencing at the silent mating type locus HMR based on expression of integrated URA3; conf PMID:32469861
- TGL4: null, systematic mutation set, decreased silencing at the silent mating type locus HMR based on expression of integrated URA3; conf PMID:32469861
- THI73: null, systematic mutation set, decreased silencing at the silent mating type locus HMR based on expression of integrated URA3; conf PMID:32469861
- THP1: null, classical genetics, rDNA derepression PMID:12206772
- TIM21: null, systematic mutation set, decreased silencing at the silent mating type locus HMR based on expression of integrated URA3; conf PMID:32469861
- TLC1: overexpression, classical genetics, telomeric silencing decreased with ~ 1000 fold increase in growth of URA3 plasmid bearing strains in PMID:9755194; overexpression, large-scale survey, telomeric silencing PMID:9755194
- TOM6: null, systematic mutation set, decreased silencing at the silent mating type locus HMR based on expression of integrated URA3; conf PMID:32469861
- TRK2: null, systematic mutation set, decreased silencing at the silent mating type locus HMR based on expression of integrated URA3; conf PMID:32469861
- TSA1: null, systematic mutation set, decreased silencing at the silent mating type locus HMR based on expression of integrated URA3; conf PMID:32469861
- UBP10 (ubiquitin-specific protease UBP10): null, classical genetics, decreased silencing at telomeres and at the silent mating type cassettes, HMR and HML PMID:9755194; overexpression, classical genetics, decreased silencing at the silent mating type cassettes, HMR and HML PMID:9755194; overexpression, large-scale survey, telomeric silencing PMID:9755194
- UBP12: null, systematic mutation set, decreased silencing at the silent mating type locus HMR based on expression of integrated URA3; conf PMID:32469861
- UBP2: null, classical genetics, decreased silencing at the silent mating type locus HMR based on expression of integrated URA3 using PMID:32469861; null, systematic mutation set, decreased silencing at the silent mating type locus HMR based on expression of integrated URA3; conf PMID:32469861
- VBA4: null, systematic mutation set, decreased silencing at the silent mating type locus HMR based on expression of integrated URA3; conf PMID:32469861
- VIR1 (Vir1p): null, classical genetics, decreased silencing at the silent mating type locus HMR based on expression of integrated URA3 using PMID:32469861; null, systematic mutation set, decreased silencing at the silent mating type locus HMR based on expression of integrated URA3; conf PMID:32469861
- VMA1: null, systematic mutation set, decreased silencing at the silent mating type locus HMR based on expression of integrated URA3; conf PMID:32469861
- VPS38: null, systematic mutation set, decreased silencing at the silent mating type locus HMR based on expression of integrated URA3; conf PMID:32469861
- VTC1 (Vtc1p): null, systematic mutation set, decreased silencing at the silent mating type locus HMR based on expression of integrated URA3; conf PMID:32469861
- VTC5 (Vtc5p): null, systematic mutation set, decreased silencing at the silent mating type locus HMR based on expression of integrated URA3; conf PMID:32469861
- VTH1: null, classical genetics, decreased silencing at the silent mating type locus HMR based on expression of integrated URA3 using PMID:32469861; null, systematic mutation set, decreased silencing at the silent mating type locus HMR based on expression of integrated URA3; conf PMID:32469861
- VTS1: null, classical genetics, decreased silencing at the silent mating type locus HMR based on expression of integrated URA3 using PMID:32469861; null, systematic mutation set, decreased silencing at the silent mating type locus HMR based on expression of integrated URA3; conf PMID:32469861
- WSC2: null, systematic mutation set, decreased silencing at the silent mating type locus HMR based on expression of integrated URA3; conf PMID:32469861
- YAP7: null, classical genetics, decreased silencing at the silent mating type locus HMR based on expression of integrated URA3 using PMID:32469861; null, systematic mutation set, decreased silencing at the silent mating type locus HMR based on expression of integrated URA3; conf PMID:32469861
- YBR012C: null, classical genetics, decreased silencing at the silent mating type locus HMR based on expression of integrated URA3 using PMID:32469861
- YBR224W: null, classical genetics, decreased silencing at the silent mating type locus HMR based on expression of integrated URA3 using PMID:32469861
- YBR259W: null, systematic mutation set, decreased silencing at the silent mating type locus HMR based on expression of integrated URA3; conf PMID:32469861
- YCG1: conditional, classical genetics, semi-permissive temperature (30°C), tRNA gene-mediated silencing PMID:18708579
- YCL042W: null, systematic mutation set, decreased silencing at the silent mating type locus HMR based on expression of integrated URA3; conf PMID:32469861
- YCS4: conditional, classical genetics, semi-permissive temperature (30°C), tRNA gene-mediated silencing PMID:18708579
- YDR109C (putative phosphotransferase): null, systematic mutation set, decreased silencing at the silent mating type locus HMR based on expression of integrated URA3; conf PMID:32469861
- YDR269C: null, systematic mutation set, decreased silencing at the silent mating type locus HMR based on expression of integrated URA3; conf PMID:32469861
- YFL012W: null, systematic mutation set, decreased silencing at the silent mating type locus HMR based on expression of integrated URA3; conf PMID:32469861
- YFR018C: null, systematic mutation set, decreased silencing at the silent mating type locus HMR based on expression of integrated URA3; conf PMID:32469861
- YFR054C: null, systematic mutation set, decreased silencing at the silent mating type locus HMR based on expression of integrated URA3; conf PMID:32469861
- YGL217C: null, systematic mutation set, decreased silencing at the silent mating type locus HMR based on expression of integrated URA3; conf PMID:32469861
- YGR067C: null, systematic mutation set, decreased silencing at the silent mating type locus HMR based on expression of integrated URA3; conf PMID:32469861
- YGR259C: null, systematic mutation set, decreased silencing at the silent mating type locus HMR based on expression of integrated URA3; conf PMID:32469861
- YHI9: null, systematic mutation set, decreased silencing at the silent mating type locus HMR based on expression of integrated URA3; conf PMID:32469861
- YHR125W: null, systematic mutation set, decreased silencing at the silent mating type locus HMR based on expression of integrated URA3; conf PMID:32469861
- YIL141W: null, systematic mutation set, decreased silencing at the silent mating type locus HMR based on expression of integrated URA3; conf PMID:32469861
- YJL182C: null, classical genetics, decreased silencing at the silent mating type locus HMR based on expression of integrated URA3 using PMID:32469861
- YJL218W: null, systematic mutation set, decreased silencing at the silent mating type locus HMR based on expression of integrated URA3; conf PMID:32469861
- YJR087W: null, classical genetics, decreased silencing at the silent mating type locus HMR based on expression of integrated URA3 using PMID:32469861
- YJR146W: null, systematic mutation set, decreased silencing at the silent mating type locus HMR based on expression of integrated URA3; conf PMID:32469861
- YKL063C: null, systematic mutation set, decreased silencing at the silent mating type locus HMR based on expression of integrated URA3; conf PMID:32469861
- YKL177W: null, classical genetics, decreased silencing at the silent mating type locus HMR based on expression of integrated URA3 using PMID:32469861
- YKR104W: null, classical genetics, decreased silencing at the silent mating type locus HMR based on expression of integrated URA3 using PMID:32469861; null, systematic mutation set, decreased silencing at the silent mating type locus HMR based on expression of integrated URA3; conf PMID:32469861
- YKU70: null, classical genetics, reduction in telomere-directed transcriptional silencing; based on an inability to grow on 5-FOA due PMID:9501103
- YKU80: null, classical genetics, reduction in telomere-directed transcriptional silencing; based on an inability to grow on 5-FOA due PMID:9501103
- YLR428C: null, systematic mutation set, decreased silencing at the silent mating type locus HMR based on expression of integrated URA3; conf PMID:32469861
- YML047W-A: null, systematic mutation set, decreased silencing at the silent mating type locus HMR based on expression of integrated URA3; conf PMID:32469861
- YML101C-A: null, systematic mutation set, decreased silencing at the silent mating type locus HMR based on expression of integrated URA3; conf PMID:32469861
- YML108W: null, systematic mutation set, decreased silencing at the silent mating type locus HMR based on expression of integrated URA3; conf PMID:32469861
- YML119W: null, systematic mutation set, decreased silencing at the silent mating type locus HMR based on expression of integrated URA3; conf PMID:32469861
- YMR027W: null, systematic mutation set, decreased silencing at the silent mating type locus HMR based on expression of integrated URA3; conf PMID:32469861
- YMR158C-A: null, systematic mutation set, decreased silencing at the silent mating type locus HMR based on expression of integrated URA3; conf PMID:32469861
- YMR317W: null, systematic mutation set, decreased silencing at the silent mating type locus HMR based on expression of integrated URA3; conf PMID:32469861
- YNL234W: null, systematic mutation set, decreased silencing at the silent mating type locus HMR based on expression of integrated URA3; conf PMID:32469861
- YOL162W: null, systematic mutation set, decreased silencing at the silent mating type locus HMR based on expression of integrated URA3; conf PMID:32469861
- YOR008C-A: null, systematic mutation set, decreased silencing at the silent mating type locus HMR based on expression of integrated URA3; conf PMID:32469861
- YOR041C: null, systematic mutation set, decreased silencing at the silent mating type locus HMR based on expression of integrated URA3; conf PMID:32469861
- YOR121C: null, classical genetics, decreased silencing at the silent mating type locus HMR based on expression of integrated URA3 using PMID:32469861
- YOR292C: null, systematic mutation set, decreased silencing at the silent mating type locus HMR based on expression of integrated URA3; conf PMID:32469861
- YOR318C: null, systematic mutation set, decreased silencing at the silent mating type locus HMR based on expression of integrated URA3; conf PMID:32469861
- YPL113C: null, systematic mutation set, decreased silencing at the silent mating type locus HMR based on expression of integrated URA3; conf PMID:32469861
- YPR039W: null, classical genetics, decreased silencing at the silent mating type locus HMR based on expression of integrated URA3 using PMID:32469861
- YPR130C: null, systematic mutation set, decreased silencing at the silent mating type locus HMR based on expression of integrated URA3; conf PMID:32469861
- YSY6: null, systematic mutation set, decreased silencing at the silent mating type locus HMR based on expression of integrated URA3; conf PMID:32469861
- ZDS1: null, classical genetics, 100-fold reduction in telomeric silencing PMID:10662670; overexpression, classical genetics, 4-fold decrease at the silent mating type cassette (HMR), and 9-fold at the rDNA locus PMID:10662670
- ZDS2: null, classical genetics, reduction in silencing at the rDNA locus PMID:10662670; overexpression, classical genetics, 4-fold decrease at the silent mating type cassette (HMR) PMID:10662670
- ZWF1: null, systematic mutation set, decreased silencing at the silent mating type locus HMR based on expression of integrated URA3; conf PMID:32469861
